GO term: alpha-glucosidase activity
Species: Macaca mulatta
Database: Gene Ontology annotations
Description: Catalysis of the hydrolysis of terminal, non-reducing alpha-linked alpha-D-glucose residue with release of alpha-D-glucose.
Identifier: GO:0090599
Parent terms: is a glucosidase activity
Child terms with annotated genes: amylo-alpha-1,6-glucosidase activity (1); glucan 1,4-alpha-glucosidase activity (6); alpha-1,4-glucosidase activity (5); Glc3Man9GlcNAc2 oligosaccharide glucosidase activity (1); oligo-1,6-glucosidase activity (3); sucrose alpha-glucosidase activity (1); glucan 1,3-alpha-glucosidase activity (1); glucan 1,6-alpha-glucosidase activity (1); Glc2Man9GlcNAc2 oligosaccharide glucosidase activity (1)
Aspect: molecular function
Evidence codes: IEA electronic annotation

Genes annotated directly (2):
- GANAB (glucosidase II alpha subunit): enables, IEA
- GANC (glucosidase alpha, neutral C): enables, IEA

Further genes annotated to more specific terms (6):
GAA, MGAM, MGAM2, SI, AGL, MOGS
